# protein localization to Golgi membrane

Organism: Saccharomyces cerevisiae S288C
Source: Gene Ontology annotations
Aspect: biological process
Evidence codes: IDA direct assay

A process in which a protein is transported to, or maintained in, a location within a Golgi membrane.

Genes annotated directly (1):
- ARF1 (Arf family GTPase ARF1): involved in, IDA (part of regulation of Golgi organization; has input FRQ1; has input PIK1) PMID:33788598

Identifier: GO:1903292
Synonyms: protein localisation in Golgi membrane; protein localisation to Golgi membrane; protein localization in Golgi membrane
Parent terms: is a protein localization to Golgi apparatus; is a protein localization to membrane
